Organism: Homo sapiens
Source: miEAA, miRTarBase mature

microRNAs (35):
hsa-miR-92a-3p hsa-miR-5195-3p hsa-miR-367-3p hsa-miR-92b-3p hsa-miR-4740-3p hsa-miR-4317 hsa-miR-205-5p hsa-miR-211-5p hsa-miR-363-3p hsa-miR-4642 hsa-miR-32-5p hsa-miR-6747-3p hsa-miR-6727-3p hsa-miR-1976 hsa-miR-4279 hsa-miR-6778-3p hsa-miR-3938 hsa-miR-5006-3p hsa-miR-6513-3p hsa-miR-1256 hsa-miR-4722-3p hsa-miR-204-5p hsa-miR-26a-5p hsa-miR-8062 hsa-miR-218-5p
hsa-miR-5589-3p hsa-miR-1297 hsa-miR-25-3p hsa-miR-4465 hsa-miR-26b-5p hsa-miR-153-5p hsa-miR-623 hsa-miR-5088-3p hsa-miR-4755-5p hsa-miR-145-5p

microRNA set: EID2B
